Kinase: PRKG1 (protein kinase cGMP-dependent 1)
Organism: Homo sapiens
Source: KEA3, HIPPIE library
Content: binding partners from HIPPIE

Interacting proteins (42):
PRKG1 TP53 OAS2 ZKSCAN1 MAPK14 RAF1 ANXA7 GTF2I IRAG1 SMAD4 GUCY1B1 LMO2 PPP1R12B GUCY1A2 HDAC1 HECW2 PPP1R12A PPP1CC AR SPP1 NPR1 ITPR1 TBXA2R PTK2 PLCB3
ZNF646 PSMC5 PPP1CA FAM124A RYR1 CREB1 RGS2 BMPR2 TNNT1 VASP ADCY3 GJA1 PDE5A SELL CORO2B WDR77 GAPDH
